Set: K029AX
Species: Homo sapiens
Database: Harmonizome dataset CCLE Cell Line Gene Expression Profiles
Description: cell line derived from skin (Cancer Cell Line Encyclopedia)
Set type: cell line
Association: gene-cell line associations by differential expression of gene across cell lines
Measurement: gene expression by microarray

High expression (299):
HSD3B2, PCDHGB7, ACP5, KRTAP7-1, CA14, FAM167B, IGSF3, KIF6, NOX5, MAPK4, GLMP, IGSF11, ZC2HC1C, LOC100505592, PRDM7, SLC31A1, LAMA1, PSEN2, PDE4B, PKLR, BIN3, ITPKB, KIF17, SHC4, TSPAN10,
XYLB, DCT, UQCC5, LDHC, MRO, SHTN1, ASB4, LINC00473, PMEL, ALAS1, APOO, SOAT1, ADCY1, IGSF8, ACO2, CLN8, FARP2, SLC11A2, KREMEN1, TESK2, SPATS1, VPS18, NT5DC3, SLC38A7, SLC44A1,
GABBR2, LOC284661, LGALS12, ALLC, TUBB4A, TEKT5, SMPD2, SLITRK2, GPAT4, ITGA7, LINC00589, AP5Z1, NCKAP5L, GPR137B, ZFYVE16, SLC45A2, EMILIN2, UBAP1L, CNDP1, HADHB, MERTK, CCL8, SFT2D2, RNASE1, COPA,
ROPN1, PPY, FAM124A, HEXB, CEACAM1, SPART-AS1, LOC100506459, NPL, ATP6V1G1, MGC16025, ARHGEF11, DLD, DAAM2, ADHFE1, BEST1, MEGF10, APOLD1, TPMT, STARD5, ZNF280A, CTSK, BTD, PMFBP1, DNASE2B, PRKD3,
CCL18, C3AR1, GPR143, SDHB, OSTM1, COA6, WFDC1, BOLA3, TEX41, ECM1, RANBP10, EWSAT1, ATP5MC3, BIRC7, TTYH3, TYR, TYRP1, SLC27A3, ALDH1B1, ST7, LOC285000, IDI2-AS1, VPS53, ZNF557, ACSL3,
KCNIP2, BBS5, OAF, SLC26A4, GPRC5B, WIPI1, CYP27A1, NDUFA8, MMP8, MYO5A, CST2, ASPA, NAT8, RADIL, ITGA9, RNF125, TYRO3, CD63, HMGXB3, PASD1, PAX3, ZNF697, CABLES1, ENTHD1, FTH1,
SGCD, CTLA4, LINC00479, ATP6V1B2, CILK1, LRGUK, OCA2, FCGR2B, PCMT1, FAM89A, CAPN3, ZNF880, LOC100506725, ATP1A1, ST3GAL4, PGAP6, TMEM255A, P2RX6, VAT1, GYPC, CDK2, RPS6KC1, OR7A5, TIGAR, MORC1,
S100B, ST8SIA1, GNS, MAP3K11, ACAA1, CYB5R5, PLP1, MTRES1, ASAH1, BCAN, NAV2, TOMM7, SLC18A1, FRMD7, DEFB126, RALB, TBC1D16, GATA4, WDR46, MICAL1, TBC1D7, ARMC9, SDHC, AFG1L, LURAP1,
HERC2, PKNOX2, TTYH2, PITPNA, LOC100506358, SLC39A6, CCN3, SH3TC2, RAB38, DIPK1C, URM1, LOC100130357, NUP93, TRPM1, PYCARD, QPCT, SULT1A1, SLC25A13, TRIM33, TCN1, BFAR, IGF2R, PTP4A1, MITF, LOC151121,
NDUFV3, HUS1, TGFBRAP1, WDR81, MRPL41, NR4A3, PRAME, BORCS8, ZNF79, ANKRD28, TRIM63, SLC5A4, MLANA, GPNMB, SEMA6A, PYDC1, BACE2, CTSL, NCK2, ARHGAP31, ANKRD54, FAHD2A, RHAG, H1-9P, OMG,
MCOLN1, HOXB13, CHSY3, FKBP15, FBXL7, TDRD7, TNFRSF14, HMOX2, SKIC8, IRS2, UBE3C, SURF4, RDH12, KAT2B, TMEM64, ACSBG1, RBAK, YAE1, PEPD, HCCAT5, NDUFS2, CCDC140, ELOVL2, UPP1, HUS1B,
HEXA, UQCRC1, SAMM50, BCO2, COX4I1, ZNF677, NRP2, ABCB5, LINC00518, TMPRSS5, RLBP1, TSNAX, PDK4, ZNF536, MDH2, FMN1, ATOX1, HSPA6, PACSIN2, MDH1, PMPCA, CRTAP, HACL1, SLC7A2

Low expression (205):
SIK2, SIK3, KLHDC2, FBXO34, CACUL1, RSBN1, DNAAF2, AFG2A, CTBP1, ELF2, GDF2, BCAT2, PNP, PCDH11X, RBPJ, PSME1, TBCK, MYH15, TMEM184A, HIPK1, NID2, GJB6, HMGCLL1, CABLES2, XCR1,
FAM209B, STRN3, PHOSPHO1, ATXN3, ADK, EBAG9, HAUS4, YTHDC1, EAPP, PSEN1, SYCN, SQLE, CEPT1, TRIM8, USP26, FCGBP, NSD2, MCUB, WNT7A, CDH24, NFATC2, UBE2D3, AGAP11, NFKBIA, NET1,
ZRANB1, CNOT6L, FBXW7, C5AR2, MYEOV, SRP54, OLR1, LRP1B, ISCA2, SLC71A1, ZAR1, CYP1B1-AS1, MNAT1, SHH, EMC9, KRTAP2-1, ING2, UBA6, TDP1, MARCHF5, GOLPH3L, C6orf15, PARP2, PPP2R5C, P2RY8,
ALPK1, UPF2, KCNJ4, GNAI3, YY1, ZGRF1, CCR4, MYH7B, RAF1, SLC17A1, IL11, CCDC40, GPR162, LY6S-AS1, KDM8, LOC283335, HCK, REC8, NAA30, WNT8A, KHDC1L, LOC401442, EEF1AKMT2, TAPT1, METAP1,
BAG5, JADE1, RAX2, SRP72, CCNY, HIF1AN, HMGB2, METTL14, FAM149B1, MRFAP1L1, CXCL6, DDX50, BTBD7, PIM1, CASP16P, SLC35A3, PAFAH1B2, PIP4P1, SNW1, AGBL3, LINC00528, CYP2E1, SOHLH1, ZNF469, LOC100631378,
LOC100505710, HAR1A, CHIC2, PTBP2, ZCCHC13, BLTP1, CUEDC2, SHOC2, ZNHIT6, EDDM3B, GEMIN2, CDC37L1, OR51B4, ALOX5, MIS18BP1, C1orf52, SLC25A28, RFPL1, IL21R, CCNG2, JMJD1C, ADAMTS8, HTR1A, FGF14-IT1, ANKRD65,
AMPD3, MAST1, AHSG, KCTD16, GPIHBP1, OR10A4, MBD2, EEF1AKMT1, MTA1, WDR20, WAC, MAST2, PCGF3, EPHA7, SLC7A10, HNRNPH3, TESMIN, LINC02210, DUSP13B, SCFD1, TIFA, TRAPPC6B, LRRC37A3, FLT3LG, ZNF33A,
CAPN13, BTF3L4, PDS5A, FAM47A, SOX18, SAXO4, ANAPC4, VNN3P, MTMR1, PRSS1, RPAP2, AXDND1, PI4K2B, ZNF48, DPPA2, ACTR1B, THY1, IRF2, PRDM16, SIRPB2, PATL2, ZRANB3, LOC284600, LARP7, OCIAD1,
BHMT2, PWWP2B, A2ML1, CFAP107, NEK3
